GO term: deoxyribose phosphate catabolic process
Species: Xenopus tropicalis
Database: Gene Ontology annotations
Description: The chemical reactions and pathways resulting in the breakdown of deoxyribose phosphate, the phosphorylated sugar 2-deoxy-erythro-pentose.
Identifier: GO:0046386
Synonyms: deoxyribose phosphate breakdown; deoxyribose phosphate catabolism; deoxyribose phosphate degradation
Parent terms: is a organophosphate catabolic process; is a carbohydrate derivative catabolic process
Child terms with annotated genes: purine deoxyribonucleotide catabolic process (4); deoxyribonucleoside triphosphate catabolic process (7); pyrimidine deoxyribonucleotide catabolic process (3)
Aspect: biological process
Evidence codes: IEA electronic annotation

Genes annotated directly (1):
- dera (deoxyribose-phosphate aldolase (putative)): acts upstream of or within, IEA

Further genes annotated to more specific terms (8):
- nt5m (5',3'-nucleotidase, mitochondrial)
- itpa (inosine triphosphatase)
- dut (deoxyuridine triphosphatase)
- LOC101730829 (deoxynucleoside triphosphate triphosphohydrolase SAMHD1-like)
- LOC116407927 (deoxynucleoside triphosphate triphosphohydrolase SAMHD1-like)
- nudt15 (nudix hydrolase 15)
- dctpp1 (dCTP pyrophosphatase 1)
- samhd1 (SAM domain and HD domain 1)
